increased size of the head
Xenopus tropicalis, Xenbase phenotype annotations

An increase in the size of the head.

Identifier: XPO:0103381
Synonyms: enlarged head

Genes whose perturbation gives this phenotype (4):
- dkk1 (dickkopf WNT signaling pathway inhibitor 1): mRNA injection PMID:22726442
- lrp6 (LDL receptor related protein 6): morpholino injection PMID:33149137
- trabd2a (TraB domain containing 2A): morpholino injection PMID:22726442
- trabd2b (Trab domain containing 2B): mRNA injection PMID:22726442
